lithocholic acid binding (GO:1902121)
Homo sapiens, miEAA, GO Annotations indirect mature

microRNAs (59):
hsa-miR-4483, hsa-miR-548z, hsa-miR-6887-3p, hsa-miR-548am-3p, hsa-miR-4659a-3p, hsa-miR-6880-5p, hsa-miR-4659b-3p, hsa-miR-504-3p, hsa-miR-153-5p, hsa-miR-124-3p, hsa-miR-548ae-3p, hsa-miR-548j-3p, hsa-miR-27b-3p, hsa-miR-6807-5p, hsa-miR-6735-3p, hsa-miR-548ah-3p, hsa-miR-548d-3p, hsa-miR-548h-3p, hsa-miR-6741-5p, hsa-miR-1293, hsa-miR-6766-5p, hsa-miR-4766-5p, hsa-miR-615-5p, hsa-miR-548bb-3p, hsa-miR-7704,
hsa-miR-6745, hsa-miR-6756-5p, hsa-miR-3195, hsa-miR-7151-3p, hsa-miR-4446-5p, hsa-miR-125b-5p, hsa-miR-1262, hsa-miR-6748-3p, hsa-miR-2861, hsa-miR-4279, hsa-miR-4438, hsa-miR-548aq-3p, hsa-miR-548ac, hsa-miR-4691-5p, hsa-miR-7155-5p, hsa-miR-548aj-3p, hsa-miR-1250-3p, hsa-miR-4731-5p, hsa-miR-6795-3p, hsa-let-7a-5p, hsa-miR-122-5p, hsa-miR-6792-3p, hsa-miR-3679-3p, hsa-miR-6749-5p, hsa-miR-548x-3p,
hsa-miR-3165, hsa-miR-8071, hsa-miR-942-5p, hsa-miR-4701-3p, hsa-miR-6736-5p, hsa-miR-6826-3p, hsa-miR-214-5p, hsa-miR-363-5p, hsa-miR-580-3p
